Gene set: PRALUZATAMAB RAVTANSINE
Species: Homo sapiens
Database: Harmonizome dataset DGIdb Drug Targets 2026
Link: https://dgidb.org/results?searchType=drug&searchTerms=PRALUZATAMAB RAVTANSINE
Set type: drug
Association: protein-drug associations by data aggregation and curation
Measurement: association by data aggregation

Genes (16):
- ALCAM (activated leukocyte cell adhesion molecule)
- TUBA1C (tubulin alpha 1c)
- TUBB2B (tubulin beta 2B class IIb)
- TUBA3E (tubulin alpha 3e)
- TUBA3C (tubulin alpha 3c)
- TUBB4A (tubulin beta 4A class IVa)
- TUBA4A (tubulin alpha 4a)
- TUBB3 (tubulin beta 3 class III)
- TUBB6 (tubulin beta 6 class V)
- TUBB8 (tubulin beta 8 class VIII)
- TUBA1B (tubulin alpha 1b)
- TUBB4B (tubulin beta 4B class IVb)
- TUBA1A (tubulin alpha 1a)
- TUBB2A (tubulin beta 2A class IIa)
- TUBB1 (tubulin beta 1 class VI)
- TUBB (tubulin beta class I)
